Gene list: brain cancer
Species: Homo sapiens
Database: Harmonizome dataset DISEASES Text-mining Gene-Disease Association Evidence Scores
Description: A central nervous system cancer that is characterized by the growth of abnormal cells in the tissues of the brain. (Human Disease Ontology, DOID_1319)
Set type: disease
Association: gene-disease associations from automated text-mining of biomedical literature
Measurement: association by text-mining

Genes (965):
SMARCB1, SYP, GFAP, TP53, IDH1, PROM1, NES, EGFR, ENO2, BSG, PTEN, OLIG2, IDH2, L3MBTL2, AKT1, SERPINI1, MGMT, H3C12, H3C7, H3C11, H3C4, H3C2, H3C8, H3C6, H3C10,
H3C3, H3C1, SOX2, VEGFA, MYLK, DNMT3B, CXorf66, SHH, CAB39, C1QTNF8, IRGC, RBFOX3, CLDN6, SLITRK3, PPP1R12A, SMUG1, BCL2L12, DMBT1, ACSL5, LRRC4, RHBDD1, STAT3, NF1, SMARCA4, SPAG11A,
NANOG, CASP3, SPAG11B, MTOR, OSBPL1A, GLI2, DIS3L, PPP2R2C, CASP8, UBE2J1, FER, SLITRK2, PCNA, MIB1, SH3BGRL3, PDS5A, TF, ATP5F1C, CDKN2A, BAX, SLITRK4, MIR21, MMP2, SLITRK5, MMP9,
CHMP3, CASP9, CLDN5, MYCN, BIRC5, NOTCH1, PDGFD, MDM2, SLC15A2, TNFSF10, PRKAR1A, DEFB126, SEC61G, IL13RA2, ABCB1, KIAA1549, MAP2, OCLN, NF2, EHD3, ATP23, SCGN, ATF5, MIR10B, GLI1,
RTEL1, P2RX5, TGIF2LX, HOXD10, SLITRK6, CAMK4, PDCD4, TRAK1, HJURP, CAMK1, HDAC9, MPRIP, CALD1, PANX3, OLIG1, GSTM3, NNAT, CALM3, CALM2, H3-3B, H3-3A, CDK4, CALM1, PMS2, SULF2,
PFKFB4, TMPRSS11D, C1D, GPR183, ABCG2, FN1, PDGFRA, RLN1, SRC, BEND3, NELL2, TTR, ALPP, SST, CORO1C, ALPG, ALPL, PRKDC, CAVIN3, ALKBH2, SARS1, SCRT1, ABCA8, ZFAT, CD44,
PTPRZ1, CSAD, EBF3, HOXD8, CD4, PLAU, CA9, VARS1, TERT, LMO7, PIK3C2B, SUFU, SLC5A7, GPM6B, SMO, NPL, PLK4, FBXO17, CDKN2B, MKI67, B3GAT1, CCND1, ELK4, INA, ACMSD,
RAC3, PTCH1, ERBB2, PID1, RAC1, NDRG2, ANXA5, NEUROG1, MMP14, HIVEP2, RBPMS, TNC, MSH2, LRIG3, DNM3, NOP53, IGHV3-30, FABP3, FUBP1, BMP2K, MAP4K1, TNFRSF18, KNG1, AFP, PTN,
PHLDB1, AURKA, EWSR1, PANX2, ERBB3, DNER, UTF1, ARL13B, MIR363, PTPRN2, HNRNPM, HOXC4, CD68, FUS, LDLR, CTSB, TADA3, S100A10, WWC1, CCDC26, MIR211, MLH1, GJA1, KIF23, KANK1,
CHEK1, CRYM, HRAS, CD99, SERPINA2, SCIN, DDX3X, MSI2, XIAP, NOTCH2, PARD3, BDKRB1, NOTCH2NLA, WNT2, DNTT, TFRC, PHLDA2, ERBB4, FGF2, RNASE2, CSN3, CA2, OTX2, DOCK1, NEUROG2,
MLST8, CH25H, MIR181C, SMARCC1, ITGA2, IL4R, CDH1, ID1, MERTK, BRD4, LRIG2, PRG1, SPAG1, TJP1, ID3, NECTIN1, CERT1, RXFP1, BCL2L1, JUN, CFL2, PDCD10, SRR, NOB1, PRELP,
MYLIP, STRADA, STAT6, NFKBIZ, CSF2, ATP2A3, RHOB, GATA6, IER3, CXCL12, SETD1A, TNFRSF19, PLS1, OXCT1, KLK6, ZEB1, APAF1, CDKN1A, BRD3, HES6, FCER1G, FLT1, CEBPB, EPS8, FASLG,
IFNB1, ADAM23, ANXA7, BCAM, PLXNB1, SALL4, FZD9, TCF21, ZP2, SH3GL2, LGR5, ATM, NELL1, MKNK1, TNF, EEF2K, PTPN12, ROCK1P1, GSTP1, RXRB, TYRO3, PTPRD, TECTA, NR2F1, HSP90AA1,
AGO2, S100A6, TOP1, TBR1, BMI1, SAG, GNAT3, PTPN11, ASCL1, ADGRL4, CAV1, RCOR1, FOSB, GYS1, DUSP4, CA5A, NARS1, NDRG1, ARC, TRRAP, ENPP2, PAX3, MAPK3, ERV3-1, ROCK1,
PTGS2, BCR, FBXO42, NCF2, MAP4, PKM, PARP1, BHLHE40, IDO1, NFKB1, CA3, BMP4, NTN1, CHI3L1, P4HB, LRP1B, UGP2, FGD1, GPR148, GSTT4, GSTT1, GHRH, MYCL, GNE, MARK3,
ATOH1, PRDM13, BRAF, SRRM4, FANCL, FBLN1, MYC, MCM9, HTR2C, STC1, JKAMP, TWIST1, PTGER4, SOX6, TRPC6, TOP3A, APP, ZFX, ELOB, TLN1, SLC26A2, NKX2-1, MB, MYOG, APOLD1,
RASSF1, GPX3, LUM, APC, GADD45A, DOCK6, ATRX, RAB18, OR4C12, PTBP1, CDAN1, WNT1, NRBP2, CROCC, AIM2, FLI1, MX2, BIN1, GNAS, GNRHR, SNRPN, DAP, FABP4, NEFH, NGFR,
SYNE1, CTNNB1, CENPV, CADPS, SYN1, SOX10, CHRM3, AQP1, SFRP1, SEM1, SETD2, DES, SPINT2, WT1, SDHD, RBP3, CSTB, BIK, NIBAN1, CHMP2A, SACK1H, GZMA, PDGFB, VIM, GAS7,
PHF20, LINC00207, FOXJ1, PCDHGA10, GLI3, GNRH1, EEF2, EPHA2, MARK2, NEO1, COA8, PAX7, SOX4, KCTD11, HAVCR1, SLC35A2, NGF, TCN2, ZIC2, OMA1, HGFAC, MYOD1, ATG12, BCAT1, MCRIP2,
FCGR1A, CHGA, ADCYAP1, TNS1, IGF1R, SFN, PAX6, HCRT, CLU, HNF4A, PTCH2, MET, EZH2, UGT1A6, SSTR2, ATR, PBRM1, IGF1, ADAM8, PMEL, ZIC1, SOX11, HIC1, CFH, HGF,
NOTCH3, NEFM, SLITRK1, CDK6, ARID1A, NOTCH4, INSM1, MSI1, CTSS, LIFR, DPYSL3, MMP7, DICER1, ESR2, PRL, TPM1, FSTL5, BCL2, ATG7, RPL7A, AXIN1, NTS, MSH6, JAG2, CARD17P,
MAP1B, NTRK3, NCAM1, NEUROD1, PPM1D, PTPRC, ELAVL1, ARHGAP36, CWC27, HPDL, BARHL1, HDAC1, RPH3AL, CCND2, JAG1, GLYCTK, KCTD21, ZZEF1, GDF7, NRG1, REST, KMT2B, ZMYM3, AVP, CCNB1,
DCX, SH3GL1, SRP72, MON1A, PDGFRB, CREBZF, KRT18, IRS1, UNC5B, ALPI, KDM6A, PIDD1, MXI1, GGT2P, EPOR, PLK1, OTX1, TP63, CCAR1, SOX9, C9orf78, TGIF2, KCTD6, FUT4, NTF3,
CD276, GLS2, C1QTNF5, GRM4, CRH, ADM, UGT1A1, PRP4K, SAMD3, PKLR, MSTN, TLK1, KRT5, HES1, GRIN3B, CDH2, APC2, FGF1, RAD17, ZNF638, MELK, MAP4K5, ANK1, BCOR, SDCBP,
ANKRD12, STK4, ZIC4, FAM131B, FAXDC2, OVCA2, NEUROD2, FABP7, IGF2, NHLH1, GRIK4, SEMA6C, AKNA, PRKD3, ADRB2, MIR25, ODC1, NECTIN3, MED14, DPH1, SPP1, KRT20, TUBG2, GPS2, ZNF157,
STAT2, KDM7A, EPHB2, PCGF2, FBXW10, NUMBL, GFI1B, NEURL1, MIRLET7B, TXNRD1, CD79B, ZIC5, CD34, SMARCD2, BTRC, LTBR, FOXG1, MIR183, RB1, KDM6B, CFLAR, DRD2, MXD4, CTSC, KRT7,
FGFR4, TFAP2A, CD151, PAX2, TIMP3, ASPM, TICAM2, TTF1, EN1, CAV2, MAG, APPBP2, BHLHE23, CDKN1B, CYP2C9, GNRH2, RHO, CRX, ID4, YAP1, MAPT, H2AX, PHF19, LYAR, TUBG1,
SAP18, BACC1, MXD3, GRIN2D, F13B, RPL30, PCCA, UBE2G1, ZNF521, GAGE1, FREM3, DDX42, L1CAM, CCM2, MYL4, HK2, GSK3B, MNT, PCGF1, HPD, IGFBP6, ZBTB18, DKK2, SSR1, KIF3A,
FKBP4, MTR, KCNH5, PROS1, EPHX1, RAG2, DDX1, RPS20, DAPK1, HNRNPAB, POU5F1, MYB, GALC, CYP3A4, NAP1L4, GAGE12I, HBA1, ABCC1, DKK1, CD19, BCORL1, SCYL1, F8, KCNA1, SNED1,
SHC1, POLI, PENK, TP73, BCCIP, HBA2, MXD1, SERPINB3, MAGEA1, NFIA, FOXF1, GLUL, ADGRG2, ID2, RBM14, TGDS, FADD, ELAVL2, H3-7, ST8SIA2, GRIK1, THBS4, DYNLRB1, DYRK1A, MEIS1,
EN2, PLPP3, SLC2A1, SELENOS, MYT1L, ACTL6A, MKNK2, HHIP, FOS, SRY, DBF4, PRC1, SSR2, SLCO6A1, OGG1, HSPB1, SMARCC2, CDK14, CCNB3, BPI, LIN28B, KLF10, S100P, LIG4, FTL,
FTH1, PRDX3, MIR221, ST6GAL2, CIZ1, CDK2, IGFBP2, JUP, LTF, DHFR, PPP1R15A, GMFB, CDKN2D, CIC, TPT1, MYL6, MAPRE1, STAT5A, IGFBP3, EP300, CYP2D7, ABCB4, BMP7, CBS, GH1,
AKR1B10, RICTOR, NPS, NKX2-2, LYVE1, CYP2D6, CUL3, PAX5, HDAC3, EEF1D, ALDH1B1, UBE4B, BCAS3, PLCB2, KLK1, CDK20, LSAMP, S100A9, P2RX7, HNRNPF, FRS2, CERS4, TEAD1, TGFB1, GRIA4,
F7, OSM, PDGFC, AICDA, TGFB2, MNX1, HUWE1, SOCS6, IL2, TLR9, KDM2B, TSC2, XRCC2, FOXM1, MAGEA4, IHH, LHX1, CD163, DIABLO, DNAJC15, GRIN3A, ROBO1, CLTB, HLA-A, SNAI2,
SYCP1, ASXL2, CD7, FBXL15, GPR68, ERAS, PDGFA, GFI1, SOX8, STAT1, MATR3, LASP1, APBA3, H4C15, H4C3, H4C2, H4C1, H4C6, H4C4, H4C12, H4C9, H4C5, H4C11, H4C8, H4C14,
PTGDS, PPIG, BCO1, H4C16, H4C13, GRIA1, ESR1, TAC1, HPGDS, CALB2, NAT1, PXN, NAV3, SLC10A1, NUMB, PRKN, RNF2, CDC25A, BRCA2, PRKCE, PDE1C, CDC25C, MIR186, ADA, PIWIL2,
CDKN2C, TNR, VCL, PIKFYVE, KITLG, TIMP2, MAGEA12, PRF1, NAT10, ZNF148, PRAME, KLK15, NMBR, HLA-C, CDH5, ATG5, JARID2, F3, HLA-B, BACH1, RHD, HOXB3, ASPH, B2M, CD164,
MMP10, BDNF, DAXX, GDI2, FBXO44, SMARCA5, KLF4, HES5, SMARCA2, FOXL1, MLANA, MAGEA3, IL6, TNFRSF10D, IRS4, CALCA, PIK3CA, SMPD3, GSTA3, GSTA2, RPS6KB1, GSTA4, CLDN1, CNTN5, HPSE,
APOD, PTER, ZIC3, EIF2AK3, GABRA5, FZD10, GSTA1, FGFR1, DDX19B, MAGEA10, CREBBP, KDR, GRP, GABRE, VIPR2
